Organism: Mus musculus
Source: Mouse Genome Informatics, Mammalian Phenotype annotations of single-gene genotypes

Genes whose perturbation gives this phenotype (3):
- Mir31 (microRNA 31): Mir31<em1Nju>/Mir31<em1Nju> PMID:29051494
- Msx2 (msh homeobox 2): Msx2<tm1Rilm>/Msx2<tm1Rilm> PMID:10742104
- Tbx3 (T-box 3): Tbx3<tm1Pa>/Tbx3<tm1Pa> PMID:12668638

Further genes annotated to more specific terms (7):
- Net1 (neuroepithelial cell transforming gene 1)
- Lef1 (lymphoid enhancer binding factor 1)
- Pax3 (paired box 3)
- Fgfr2 (fibroblast growth factor receptor 2)
- Gli3 (GLI-Kruppel family member GLI3)
- Fgf10 (fibroblast growth factor 10)
- Lrp4 (low density lipoprotein receptor-related protein 4)

Phenotype: abnormal mammary gland embryonic development
aberration in the differentiation of the mammary gland during early embryogenesis
Identifier: MP:0004135
Parent terms: is a abnormal mammary gland development
Child terms with annotated genes: abnormal mammary placode morphology (3); abnormal mammary gland bud elongation (1); abnormal mammary gland bud morphology (5)
